# GTPase activity (GO:0003924) (part 1 of 2)

Organism: Homo sapiens
Source: miEAA, GO Annotations indirect mature

microRNAs (1994):
hsa-miR-219b-3p, hsa-miR-515-3p, hsa-miR-6720-5p, hsa-miR-1224-3p, hsa-miR-3664-3p, hsa-miR-6754-5p, hsa-miR-6513-5p, hsa-miR-212-5p, hsa-miR-4660, hsa-miR-4781-3p, hsa-miR-145-5p, hsa-miR-548as-5p, hsa-miR-107, hsa-miR-4755-3p, hsa-miR-4456, hsa-miR-1228-3p, hsa-miR-373-3p, hsa-miR-125b-2-3p, hsa-miR-422a, hsa-miR-6870-3p, hsa-miR-98-3p, hsa-miR-6778-5p, hsa-miR-22-5p, hsa-miR-6749-3p, hsa-miR-623,
hsa-miR-7976, hsa-miR-3974, hsa-miR-4687-3p, hsa-miR-7110-5p, hsa-miR-4646-5p, hsa-miR-489-3p, hsa-miR-5008-5p, hsa-miR-4426, hsa-miR-4700-5p, hsa-miR-890, hsa-miR-3689c, hsa-miR-6514-5p, hsa-miR-3190-5p, hsa-miR-3619-5p, hsa-miR-3198, hsa-miR-8087, hsa-miR-1238-3p, hsa-miR-219a-5p, hsa-miR-7154-3p, hsa-miR-4646-3p, hsa-miR-5009-3p, hsa-miR-132-5p, hsa-miR-4328, hsa-miR-4534, hsa-miR-6793-5p,
hsa-miR-6887-5p, hsa-miR-3116, hsa-miR-1470, hsa-miR-7161-5p, hsa-miR-4632-5p, hsa-miR-4740-3p, hsa-miR-5010-5p, hsa-miR-6770-3p, hsa-miR-4435, hsa-miR-6752-3p, hsa-miR-6777-5p, hsa-miR-6727-3p, hsa-miR-4640-5p, hsa-miR-4470, hsa-miR-4427, hsa-miR-4774-3p, hsa-miR-3133, hsa-miR-5586-3p, hsa-miR-6799-5p, hsa-miR-3941, hsa-miR-371a-5p, hsa-miR-615-5p, hsa-miR-8069, hsa-miR-487b-5p, hsa-miR-4533,
hsa-miR-3615, hsa-miR-6509-5p, hsa-miR-3679-3p, hsa-miR-299-5p, hsa-miR-637, hsa-miR-1285-5p, hsa-miR-5700, hsa-miR-6741-3p, hsa-miR-4742-5p, hsa-miR-214-5p, hsa-miR-4685-3p, hsa-miR-3912-5p, hsa-miR-6775-5p, hsa-miR-3668, hsa-miR-4506, hsa-miR-301a-3p, hsa-miR-523-5p, hsa-miR-4508, hsa-miR-6819-3p, hsa-miR-4257, hsa-miR-5589-3p, hsa-miR-4490, hsa-miR-622, hsa-miR-224-5p, hsa-miR-486-3p,
hsa-miR-6757-3p, hsa-miR-1321, hsa-miR-186-5p, hsa-miR-5589-5p, hsa-miR-6511a-5p, hsa-miR-548ax, hsa-miR-5192, hsa-miR-1910-3p, hsa-miR-6743-5p, hsa-miR-3074-5p, hsa-miR-663b, hsa-miR-3689b-3p, hsa-miR-7974, hsa-miR-363-5p, hsa-miR-205-5p, hsa-miR-6881-5p, hsa-miR-376c-3p, hsa-miR-6785-5p, hsa-miR-4720-3p, hsa-miR-4656, hsa-miR-3115, hsa-miR-181b-3p, hsa-miR-526b-5p, hsa-miR-3118, hsa-miR-1343-3p,
hsa-miR-4782-3p, hsa-miR-192-3p, hsa-miR-6772-5p, hsa-miR-519c-5p, hsa-miR-4776-3p, hsa-miR-376b-3p, hsa-miR-205-3p, hsa-miR-188-5p, hsa-let-7e-5p, hsa-miR-6750-5p, hsa-miR-3617-5p, hsa-miR-6839-5p, hsa-miR-3130-5p, hsa-miR-6742-3p, hsa-miR-6769a-5p, hsa-miR-6088, hsa-miR-4436b-3p, hsa-miR-7162-3p, hsa-miR-203b-5p, hsa-miR-221-3p, hsa-miR-520e-3p, hsa-miR-599, hsa-miR-3173-5p, hsa-miR-4753-5p, hsa-miR-23a-3p,
hsa-miR-609, hsa-miR-4437, hsa-miR-6512-3p, hsa-miR-10b-3p, hsa-miR-3125, hsa-miR-411-3p, hsa-miR-7843-5p, hsa-miR-8071, hsa-miR-192-5p, hsa-miR-216b-5p, hsa-miR-6513-3p, hsa-miR-6832-5p, hsa-miR-1908-3p, hsa-miR-588, hsa-miR-6780b-5p, hsa-miR-3665, hsa-miR-4796-3p, hsa-miR-3064-3p, hsa-miR-5000-3p, hsa-miR-4499, hsa-miR-371b-5p, hsa-miR-4774-5p, hsa-miR-3150b-5p, hsa-miR-6858-5p, hsa-miR-4798-3p,
hsa-miR-524-3p, hsa-miR-7853-5p, hsa-miR-423-5p, hsa-miR-5000-5p, hsa-let-7c-3p, hsa-miR-5698, hsa-miR-4491, hsa-miR-378e, hsa-miR-548am-5p, hsa-miR-4531, hsa-miR-4284, hsa-miR-127-5p, hsa-miR-1295b-5p, hsa-miR-490-5p, hsa-miR-548t-5p, hsa-miR-889-3p, hsa-miR-4769-5p, hsa-miR-200b-5p, hsa-miR-3160-5p, hsa-miR-17-5p, hsa-miR-3622b-3p, hsa-miR-3689f, hsa-miR-342-5p, hsa-miR-548az-5p, hsa-miR-3134,
hsa-miR-27a-3p, hsa-miR-300, hsa-miR-518e-5p, hsa-miR-6802-5p, hsa-miR-6762-3p, hsa-miR-29a-3p, hsa-miR-223-5p, hsa-miR-4733-5p, hsa-miR-548am-3p, hsa-miR-378i, hsa-miR-3157-3p, hsa-miR-3155b, hsa-miR-7856-5p, hsa-miR-6069, hsa-miR-3664-5p, hsa-miR-135a-3p, hsa-miR-4683, hsa-miR-4769-3p, hsa-miR-4279, hsa-miR-4469, hsa-miR-590-3p, hsa-miR-96-3p, hsa-miR-5011-5p, hsa-miR-8085, hsa-miR-520g-5p,
hsa-miR-4498, hsa-miR-363-3p, hsa-miR-222-3p, hsa-miR-3126-3p, hsa-miR-516b-5p, hsa-miR-27a-5p, hsa-miR-154-5p, hsa-miR-6814-5p, hsa-miR-200b-3p, hsa-miR-708-3p, hsa-miR-548i, hsa-miR-4772-3p, hsa-miR-4717-3p, hsa-miR-32-3p, hsa-miR-548g-3p, hsa-miR-203a-5p, hsa-miR-532-5p, hsa-miR-3124-5p, hsa-miR-3689a-5p, hsa-miR-449c-5p, hsa-miR-4260, hsa-miR-759, hsa-miR-6501-5p, hsa-miR-6722-3p, hsa-miR-200a-3p,
hsa-miR-658, hsa-miR-4440, hsa-miR-149-3p, hsa-miR-193b-5p, hsa-miR-4687-5p, hsa-miR-449a, hsa-miR-6845-3p, hsa-miR-4294, hsa-miR-589-5p, hsa-miR-4804-3p, hsa-miR-6820-3p, hsa-miR-4662a-5p, hsa-miR-7161-3p, hsa-miR-6784-5p, hsa-miR-1178-5p, hsa-miR-1537-3p, hsa-miR-655-3p, hsa-miR-34a-5p, hsa-miR-592, hsa-miR-1184, hsa-miR-548av-3p, hsa-miR-4678, hsa-miR-505-5p, hsa-miR-5001-3p, hsa-miR-329-5p,
hsa-miR-5699-3p, hsa-miR-1296-5p, hsa-miR-153-5p, hsa-miR-4750-3p, hsa-miR-4329, hsa-miR-9-3p, hsa-miR-4507, hsa-miR-6883-5p, hsa-miR-5692a, hsa-miR-4473, hsa-miR-30e-3p, hsa-miR-4464, hsa-miR-628-5p, hsa-miR-202-5p, hsa-miR-4289, hsa-miR-1290, hsa-miR-4731-5p, hsa-miR-558, hsa-miR-4290, hsa-miR-6752-5p, hsa-miR-888-3p, hsa-miR-3065-5p, hsa-miR-6735-3p, hsa-miR-3140-3p, hsa-miR-208b-5p,
hsa-miR-1827, hsa-miR-3188, hsa-miR-4322, hsa-miR-4657, hsa-miR-221-5p, hsa-miR-30c-1-3p, hsa-miR-3942-3p, hsa-miR-548ap-5p, hsa-miR-329-3p, hsa-miR-208b-3p, hsa-miR-1250-3p, hsa-miR-3650, hsa-miR-4765, hsa-miR-1915-3p, hsa-miR-2115-3p, hsa-miR-744-3p, hsa-miR-16-2-3p, hsa-miR-23c, hsa-miR-7153-3p, hsa-miR-5590-3p, hsa-miR-519b-5p, hsa-miR-4483, hsa-miR-148b-3p, hsa-miR-6881-3p, hsa-miR-181b-5p,
hsa-miR-4795-3p, hsa-miR-496, hsa-miR-2355-3p, hsa-miR-548x-3p, hsa-miR-1289, hsa-miR-5688, hsa-miR-3609, hsa-miR-18a-3p, hsa-miR-96-5p, hsa-miR-1273h-5p, hsa-miR-4451, hsa-miR-3127-3p, hsa-miR-634, hsa-miR-3149, hsa-miR-548ao-5p, hsa-miR-4485-3p, hsa-miR-3136-3p, hsa-miR-29b-2-5p, hsa-miR-4295, hsa-miR-130b-5p, hsa-miR-487a-3p, hsa-miR-20a-3p, hsa-miR-4780, hsa-miR-4668-5p, hsa-miR-4735-5p,
hsa-miR-5089-5p, hsa-miR-155-5p, hsa-miR-4745-5p, hsa-miR-5583-5p, hsa-miR-1972, hsa-let-7d-5p, hsa-miR-4301, hsa-miR-548m, hsa-miR-3659, hsa-miR-3916, hsa-miR-6504-3p, hsa-miR-877-3p, hsa-miR-92b-3p, hsa-miR-328-5p, hsa-miR-6730-5p, hsa-miR-7-5p, hsa-miR-6079, hsa-miR-375-3p, hsa-miR-5001-5p, hsa-miR-5585-5p, hsa-miR-5691, hsa-miR-378d, hsa-miR-129-1-3p, hsa-miR-4252, hsa-miR-103b,
hsa-miR-3689b-5p, hsa-miR-548ar-5p, hsa-miR-576-3p, hsa-miR-378c, hsa-miR-125b-5p, hsa-miR-410-3p, hsa-miR-4709-5p, hsa-miR-3678-3p, hsa-miR-5186, hsa-miR-631, hsa-miR-4651, hsa-miR-4485-5p, hsa-miR-3614-5p, hsa-miR-3192-5p, hsa-miR-548h-5p, hsa-miR-378a-3p, hsa-miR-6754-3p, hsa-miR-6885-5p, hsa-miR-145-3p, hsa-miR-4662a-3p, hsa-miR-4695-5p, hsa-miR-1227-3p, hsa-miR-4759, hsa-miR-6857-5p, hsa-miR-4671-5p,
hsa-miR-6816-3p, hsa-miR-656-3p, hsa-miR-5571-5p, hsa-miR-3178, hsa-miR-548at-5p, hsa-miR-4659a-3p, hsa-miR-127-3p, hsa-miR-190a-3p, hsa-miR-1185-5p, hsa-miR-152-3p, hsa-miR-3922-5p, hsa-miR-1247-3p, hsa-miR-557, hsa-miR-2681-3p, hsa-miR-7160-5p, hsa-miR-3613-3p, hsa-miR-7973, hsa-miR-6505-3p, hsa-miR-302b-3p, hsa-miR-33b-5p, hsa-miR-545-3p, hsa-miR-4265, hsa-miR-4453, hsa-miR-4539, hsa-miR-578,
hsa-miR-5190, hsa-miR-33b-3p, hsa-miR-3180, hsa-miR-31-5p, hsa-miR-491-5p, hsa-miR-4317, hsa-miR-646, hsa-miR-548w, hsa-miR-128-3p, hsa-miR-4798-5p, hsa-miR-874-5p, hsa-miR-6834-3p, hsa-miR-204-3p, hsa-miR-548ad-3p, hsa-miR-4520-3p, hsa-miR-4667-3p, hsa-miR-4540, hsa-miR-3714, hsa-miR-5706, hsa-miR-4460, hsa-miR-1226-5p, hsa-miR-942-3p, hsa-miR-208a-3p, hsa-miR-95-5p, hsa-miR-6818-5p,
hsa-miR-6793-3p, hsa-miR-520h, hsa-miR-4643, hsa-miR-3679-5p, hsa-miR-1225-3p, hsa-miR-5692c, hsa-miR-3944-5p, hsa-miR-4445-5p, hsa-miR-16-5p, hsa-miR-4760-5p, hsa-miR-526a-5p, hsa-miR-4280, hsa-miR-3120-5p, hsa-miR-513c-5p, hsa-miR-518f-3p, hsa-miR-1277-5p, hsa-miR-4748, hsa-miR-6890-3p, hsa-miR-5587-3p, hsa-miR-548au-5p, hsa-miR-4433a-3p, hsa-miR-22-3p, hsa-miR-2467-3p, hsa-miR-3119, hsa-miR-384,
hsa-miR-141-3p, hsa-miR-4497, hsa-miR-760, hsa-miR-6796-3p, hsa-miR-4758-5p, hsa-miR-542-3p, hsa-miR-3162-5p, hsa-miR-1468-3p, hsa-miR-1292-3p, hsa-miR-3135b, hsa-miR-4731-3p, hsa-miR-3130-3p, hsa-miR-527, hsa-miR-4763-5p, hsa-miR-942-5p, hsa-miR-4455, hsa-miR-26a-1-3p, hsa-miR-6506-5p, hsa-miR-365b-5p, hsa-miR-1267, hsa-miR-8084, hsa-miR-1914-5p, hsa-miR-490-3p, hsa-miR-1912-3p, hsa-miR-516a-5p,
hsa-miR-4680-3p, hsa-miR-4481, hsa-miR-4314, hsa-miR-507, hsa-miR-6511a-3p, hsa-miR-30c-2-3p, hsa-miR-3121-3p, hsa-miR-521, hsa-miR-6889-5p, hsa-miR-3691-3p, hsa-miR-5197-5p, hsa-miR-4743-5p, hsa-miR-4691-3p, hsa-miR-582-3p, hsa-miR-3605-5p, hsa-miR-133a-3p, hsa-miR-3616-5p, hsa-miR-3175, hsa-miR-6869-5p, hsa-miR-4450, hsa-miR-483-3p, hsa-miR-8076, hsa-miR-4747-5p, hsa-miR-134-5p, hsa-miR-410-5p,
hsa-miR-1270, hsa-miR-6728-5p, hsa-miR-500a-5p, hsa-miR-3191-3p, hsa-miR-3164, hsa-miR-6826-3p, hsa-miR-7847-3p, hsa-miR-6134, hsa-miR-640, hsa-miR-324-5p, hsa-miR-185-3p, hsa-miR-6827-5p, hsa-miR-6801-5p, hsa-miR-380-3p, hsa-miR-4802-3p, hsa-miR-940, hsa-miR-6727-5p, hsa-miR-26a-2-3p, hsa-miR-4673, hsa-miR-5585-3p, hsa-miR-148a-3p, hsa-miR-4694-5p, hsa-miR-6738-5p, hsa-miR-6081, hsa-miR-6131,
hsa-miR-4763-3p, hsa-miR-3658, hsa-miR-2355-5p, hsa-miR-3978, hsa-miR-4650-5p, hsa-miR-4799-5p, hsa-miR-433-5p, hsa-miR-5739, hsa-miR-6791-3p, hsa-miR-642b-5p, hsa-miR-1236-5p, hsa-miR-630, hsa-miR-4688, hsa-miR-1245a, hsa-miR-190a-5p, hsa-miR-8083, hsa-miR-6791-5p, hsa-miR-580-3p, hsa-miR-5591-3p, hsa-miR-7851-3p, hsa-miR-5588-3p, hsa-miR-92a-2-5p, hsa-miR-4307, hsa-miR-8074, hsa-miR-3191-5p,
hsa-miR-5187-3p, hsa-miR-6077, hsa-miR-1204, hsa-miR-6796-5p, hsa-miR-4495, hsa-miR-6781-5p, hsa-miR-323a-3p, hsa-miR-3065-3p, hsa-miR-765, hsa-miR-1199-5p, hsa-miR-548ay-5p, hsa-miR-29b-1-5p, hsa-miR-466, hsa-miR-6818-3p, hsa-miR-877-5p, hsa-miR-1252-5p, hsa-miR-432-5p, hsa-miR-548u, hsa-miR-15a-5p, hsa-miR-4516, hsa-miR-99a-5p, hsa-miR-181c-5p, hsa-miR-3973, hsa-miR-3661, hsa-miR-3934-5p,
hsa-miR-4710, hsa-miR-6867-5p, hsa-miR-518f-5p, hsa-miR-6846-5p, hsa-miR-548ad-5p, hsa-miR-4482-5p, hsa-miR-6780a-3p, hsa-miR-7849-3p, hsa-miR-374b-3p, hsa-miR-7111-3p, hsa-miR-6828-5p, hsa-miR-655-5p, hsa-miR-539-5p, hsa-miR-3622a-3p, hsa-miR-302e, hsa-miR-3690, hsa-miR-944, hsa-miR-7515, hsa-miR-6797-3p, hsa-miR-6794-3p, hsa-miR-1911-5p, hsa-miR-24-3p, hsa-miR-6790-5p, hsa-miR-15b-5p, hsa-miR-3672,
hsa-miR-653-5p, hsa-miR-5088-5p, hsa-miR-6815-5p, hsa-miR-6083, hsa-miR-4755-5p, hsa-miR-297, hsa-miR-3942-5p, hsa-miR-3618, hsa-miR-4725-3p, hsa-miR-9500, hsa-miR-130a-3p, hsa-miR-4707-3p, hsa-miR-125a-3p, hsa-miR-1281, hsa-miR-6085, hsa-miR-6735-5p, hsa-miR-4797-5p, hsa-miR-4510, hsa-miR-7850-5p, hsa-miR-6788-5p, hsa-miR-3187-3p, hsa-miR-4433b-3p, hsa-miR-6830-5p, hsa-miR-6771-3p, hsa-miR-330-3p,
hsa-miR-206, hsa-miR-7160-3p, hsa-miR-432-3p, hsa-miR-4778-3p, hsa-miR-1260a, hsa-miR-3152-3p, hsa-miR-4276, hsa-miR-204-5p, hsa-miR-585-3p, hsa-miR-624-3p, hsa-miR-3117-3p, hsa-miR-4652-5p, hsa-miR-8089, hsa-miR-1228-5p, hsa-miR-641, hsa-miR-4999-3p, hsa-miR-26b-5p, hsa-miR-544a, hsa-miR-6854-3p, hsa-miR-6804-5p, hsa-miR-6734-3p, hsa-miR-5694, hsa-miR-708-5p, hsa-miR-1250-5p, hsa-miR-6827-3p,
hsa-miR-4788, hsa-miR-6729-5p, hsa-miR-6807-3p, hsa-miR-6866-5p, hsa-miR-4320, hsa-miR-6080, hsa-miR-4681, hsa-miR-6841-3p, hsa-miR-8073, hsa-miR-138-1-3p, hsa-miR-8066, hsa-miR-374a-3p, hsa-miR-31-3p, hsa-miR-4716-3p, hsa-miR-4524a-3p, hsa-miR-608, hsa-miR-6128, hsa-miR-26a-5p, hsa-miR-149-5p, hsa-miR-4424, hsa-miR-548ah-5p, hsa-miR-1229-5p, hsa-miR-4662b, hsa-miR-541-3p, hsa-miR-6847-3p,
hsa-miR-7159-5p, hsa-miR-934, hsa-miR-6869-3p, hsa-miR-3122, hsa-miR-4635, hsa-miR-1324, hsa-miR-222-5p, hsa-miR-331-3p, hsa-miR-629-5p, hsa-miR-6779-5p, hsa-miR-6732-3p, hsa-miR-6715b-3p, hsa-miR-425-3p, hsa-miR-4727-5p, hsa-miR-3648, hsa-miR-6790-3p, hsa-miR-6801-3p, hsa-let-7c-5p, hsa-miR-513a-5p, hsa-miR-508-3p, hsa-miR-4779, hsa-miR-3620-3p, hsa-miR-1305, hsa-miR-498-5p, hsa-miR-4659b-5p,
hsa-miR-3670, hsa-miR-128-1-5p, hsa-miR-4696, hsa-miR-874-3p, hsa-miR-6845-5p, hsa-miR-3919, hsa-miR-525-5p, hsa-let-7a-2-3p, hsa-miR-194-3p, hsa-miR-4267, hsa-miR-6837-5p, hsa-miR-1252-3p, hsa-miR-7155-5p, hsa-miR-425-5p, hsa-miR-6848-5p, hsa-miR-3138, hsa-miR-4801, hsa-miR-1-5p, hsa-miR-6786-3p, hsa-miR-1205, hsa-miR-3156-5p, hsa-miR-299-3p, hsa-miR-596, hsa-miR-3662, hsa-miR-4446-5p,
hsa-miR-4458, hsa-miR-1299, hsa-miR-423-3p, hsa-miR-4790-3p, hsa-miR-135b-5p, hsa-miR-610, hsa-miR-23b-5p, hsa-miR-4684-5p, hsa-miR-6895-5p, hsa-miR-493-3p, hsa-miR-3126-5p, hsa-miR-4768-3p, hsa-miR-6501-3p, hsa-miR-5587-5p, hsa-miR-7110-3p, hsa-miR-216a-3p, hsa-miR-4504, hsa-miR-219a-2-3p, hsa-miR-301b-5p, hsa-miR-7114-5p, hsa-miR-3940-5p, hsa-miR-3671, hsa-miR-144-3p, hsa-miR-6892-3p, hsa-miR-7109-5p,
hsa-miR-7843-3p, hsa-miR-3117-5p, hsa-miR-362-3p, hsa-miR-4268, hsa-miR-550a-3-5p, hsa-miR-4670-3p, hsa-miR-296-5p, hsa-miR-6500-3p, hsa-miR-6844, hsa-miR-6769a-3p, hsa-miR-4659a-5p, hsa-miR-548t-3p, hsa-miR-15b-3p, hsa-miR-6840-3p, hsa-miR-3180-5p, hsa-miR-302f, hsa-miR-4306, hsa-miR-1909-5p, hsa-miR-4690-5p, hsa-miR-374b-5p, hsa-miR-4486, hsa-miR-181a-5p, hsa-miR-1268a, hsa-miR-548z, hsa-miR-4730,
hsa-miR-365b-3p, hsa-miR-4514, hsa-miR-6756-5p, hsa-miR-3120-3p, hsa-miR-4446-3p, hsa-miR-199b-3p, hsa-miR-378h, hsa-miR-183-3p, hsa-miR-4520-2-3p, hsa-miR-520c-3p, hsa-miR-33a-5p, hsa-miR-891a-3p, hsa-miR-214-3p, hsa-miR-217-5p, hsa-miR-4789-3p, hsa-miR-6716-5p, hsa-miR-6884-5p, hsa-miR-4739, hsa-miR-301a-5p, hsa-miR-6776-5p, hsa-miR-513b-5p, hsa-miR-182-5p, hsa-miR-6511b-5p, hsa-miR-3652, hsa-miR-617,
hsa-miR-548b-3p, hsa-miR-5582-5p, hsa-miR-1233-3p, hsa-miR-3681-5p, hsa-miR-5582-3p, hsa-miR-4309, hsa-miR-4787-3p, hsa-let-7g-3p, hsa-miR-4742-3p, hsa-miR-4722-5p, hsa-miR-6816-5p, hsa-miR-3167, hsa-miR-5580-3p, hsa-miR-3171, hsa-miR-9-5p, hsa-miR-4291, hsa-miR-6507-5p, hsa-miR-6132, hsa-miR-519a-5p, hsa-miR-653-3p, hsa-miR-4258, hsa-miR-607, hsa-miR-449b-3p, hsa-miR-302a-3p, hsa-miR-19b-3p,
hsa-miR-6127, hsa-miR-4283, hsa-miR-302a-5p, hsa-miR-7109-3p, hsa-miR-6890-5p, hsa-miR-337-3p, hsa-miR-4711-5p, hsa-miR-6831-5p, hsa-miR-567, hsa-miR-3937, hsa-miR-378f, hsa-miR-1271-5p, hsa-miR-137-3p, hsa-miR-6769b-5p, hsa-miR-590-5p, hsa-miR-4327, hsa-miR-6872-3p, hsa-miR-6811-5p, hsa-miR-7113-3p, hsa-miR-4726-3p, hsa-miR-6882-5p, hsa-miR-4262, hsa-miR-6761-5p, hsa-miR-1302, hsa-miR-4293,
hsa-miR-8068, hsa-miR-4722-3p, hsa-miR-3927-3p, hsa-miR-548ar-3p, hsa-miR-3150b-3p, hsa-miR-142-3p, hsa-miR-4644, hsa-miR-1207-5p, hsa-miR-6810-3p, hsa-miR-4478, hsa-miR-3157-5p, hsa-miR-5580-5p, hsa-miR-5088-3p, hsa-miR-6775-3p, hsa-miR-374a-5p, hsa-miR-412-3p, hsa-miR-32-5p, hsa-miR-6768-5p, hsa-miR-6875-5p, hsa-miR-3675-3p, hsa-miR-4420, hsa-miR-212-3p, hsa-miR-6875-3p, hsa-miR-6866-3p, hsa-miR-409-5p,
hsa-miR-1266-5p, hsa-miR-4638-3p, hsa-miR-4496, hsa-miR-30a-5p, hsa-miR-4729, hsa-miR-324-3p, hsa-miR-502-5p, hsa-miR-134-3p, hsa-miR-6849-5p, hsa-miR-936, hsa-miR-129-5p, hsa-miR-30b-5p, hsa-miR-4438, hsa-miR-20b-5p, hsa-miR-762, hsa-miR-361-5p, hsa-miR-519b-3p, hsa-miR-6759-5p, hsa-miR-576-5p, hsa-miR-4723-3p, hsa-miR-4292, hsa-miR-1272, hsa-miR-6868-5p, hsa-miR-29c-3p, hsa-miR-1306-5p,
hsa-miR-711, hsa-miR-4795-5p, hsa-miR-1178-3p, hsa-miR-379-3p, hsa-miR-6508-5p, hsa-miR-4274, hsa-miR-532-3p, hsa-miR-6808-3p, hsa-miR-4668-3p, hsa-miR-670-3p, hsa-miR-892b, hsa-miR-1199-3p, hsa-miR-548n, hsa-miR-4638-5p, hsa-miR-3152-5p, hsa-miR-373-5p, hsa-miR-4316, hsa-miR-8081, hsa-miR-1183, hsa-miR-146b-3p, hsa-miR-139-5p, hsa-miR-4457, hsa-miR-548j-3p, hsa-miR-4517, hsa-miR-648,
hsa-miR-136-5p, hsa-miR-4653-5p, hsa-miR-499a-5p, hsa-miR-638, hsa-miR-2053, hsa-miR-6798-5p, hsa-miR-4463, hsa-miR-92b-5p, hsa-miR-320c, hsa-miR-6736-5p, hsa-miR-5590-5p, hsa-miR-892a, hsa-miR-4756-3p, hsa-miR-5699-5p, hsa-miR-635, hsa-miR-1275, hsa-miR-6745, hsa-miR-34c-5p, hsa-miR-3663-3p, hsa-miR-216b-3p, hsa-miR-6817-3p, hsa-miR-6829-5p, hsa-miR-661, hsa-miR-4756-5p, hsa-miR-4500,
hsa-miR-6774-5p, hsa-miR-3202, hsa-miR-3196, hsa-miR-4476, hsa-miR-1307-3p, hsa-miR-8052, hsa-miR-132-3p, hsa-miR-4273, hsa-miR-3145-3p, hsa-miR-5196-3p, hsa-miR-6731-5p, hsa-miR-3655, hsa-miR-651-3p, hsa-miR-3667-3p, hsa-miR-1908-5p, hsa-miR-6751-5p, hsa-miR-197-3p, hsa-miR-6508-3p, hsa-miR-4519, hsa-miR-4725-5p, hsa-miR-7845-5p, hsa-miR-25-3p, hsa-miR-6829-3p, hsa-miR-92a-1-5p, hsa-miR-548ae-3p
